Transcription factor: EGR3 (early growth response 3) (part 6 of 8)
Species: Homo sapiens
Database: UniBind robust binding sites
Method: ChIP-seq peaks with a well-placed motif match, within 1000 bases of a transcription start site; from most of the collection's experiments

Genes with a site, most supported first, continued:
LINC00945, OLIG1, AP000282.1, LOC101928107, IFNAR2, IFNAR2-IL10RB, ENSG00000223799, IL10RB, IFNAR1, ENSG00000289238, TMEM50B, DNAJC28, GART, SON, DONSON, ITSN1, CRYZL1, ENSG00000237945, ATP5PO, SLC5A3, MRPS6, ENSG00000272657, KCNE1, RCAN1, ENSG00000288711,
RUNX1-AS1, ENSG00000159216, ENSG00000234703, SETD4, ENSG00000236677, CBR1, ENSG00000289001, CBR3, CBR3-AS1, DOP1B, RPL3P1, MORC3, AP000692.2, CHAF1B, CLDN14-AS1, ENSG00000289221, SIM2, HLCS, HLCS-AS1, RIPPLY3, TTC3, PIGP, DSCR9, VPS26C, AP001412.1,
DYRK1A, AP001407.1, KCNJ6, ERG, LINC00114, ETS2, ENSG00000205622, LINC01700, ENSG00000288266, ENSG00000235888, PSMG1, AF129408.1, BRWD1, ENSG00000255568, HMGN1, LCA5L, SH3BGR, B3GALT5, B3GALT5-AS1, DSCAM, BACE2, ENSG00000280109, MX1, ENSG00000228318, ENSG00000184012,
ENSG00000227702, RIPK4, ENSG00000289513, PRDM15, C2CD2, ZNF295-AS1, UMODL1-AS1, ABCG1, TFF2, UBASH3A, RSPH1, RSPH1-DT, SLC37A1, PDE9A, AP001628.2, WDR4, NDUFV3, PKNOX1, U2AF1, ENSG00000286549, PDXK, AP001053.1, CSTB, RRP1, AATBC,
AGPAT3, ENSG00000289546, ENSG00000288593, TRAPPC10, PWP2, GATD3, DNMT3L, PFKL, AP001062.3, CFAP410, AP001062.2, AP001063.1, ENSG00000230061, LRRC3, LRRC3-DT, ENSG00000182912, KRTAP10-1, KRTAP10-2, KRTAP10-3, KRTAP10-5, KRTAP10-6, KRTAP10-9, KRTAP10-10, KRTAP10-11, KRTAP10-12,
ENSG00000236382, UBE2G2, ENSG00000236519, SUMO3, PTTG1IP, ITGB2, SLX9, LINC01547, LINC00163, PICSAR, ADARB1, SSR4P1, AL133499.1, POFUT2, ENSG00000223768, COL18A1, ENSG00000273796, COL18A1-AS1, MIR6815, SLC19A1, ENSG00000288885, AL133493.2, PCBP3, AJ011931.1, LOC101928796,
AP001476.2, COL6A2, ENSG00000227438, SPATC1L, AP001469.3, MCM3AP, YBEY, C21orf58, PCNT, DIP2A, ENSG00000289421, S100B, PRMT2, ENSG00000289511, ENSG00000225293, AP000547.3, TPTEP1, ENSG00000253691, GAB4, IL17RA, TMEM121B, LINC01664, HDHD5, HDHD5-AS1, ADA2,
CECR3, ENSG00000231004, CECR2, SLC25A18, AC007666.2, BCL2L13, ATP6V1E1, BID, MIR648, MICAL3, PEX26, AC016027.1, ENSG00000288683, ARL2BPP10, TUBA8, FAM247B, TMEM191B, PI4KAP1, RIMBP3, DGCR5, DGCR2, AC004471.1, TSSK2, ESS2, GSC2,
ENSG00000260924, ENSG00000289481, SLC25A1, CLTCL1, ENSG00000287146, HIRA, MRPL40, UFD1-AS1, C22orf39, AC000068.3, AC000068.2, UFD1, CDC45, AC000082.1, ENSG00000281548, SEPTIN5, SEPT5-GP1BB, TBX1, GNB1L, RTL10, ENSG00000289960, TXNRD2, ENSG00000289946, COMT, MIR4761,
ARVCF, TANGO2, DGCR8, TRMT2A, RANBP1, SNORA77B, ZDHHC8, LINC02891, RTN4R, PRODHLP, DGCR6L, AC007663.3, AC007663.4, ZNF74, KLHL22, MED15, CCDC74BP1, SLC9A3P2, ENSG00000229107, TMEM191A, SNAP29, PI4KA, CRKL, LINC01637, AIFM3,
ENSG00000285314, THAP7, THAP7-AS1, P2RX6, ENSG00000284130, LRRC74B, ENSG00000206145, ENSG00000290799, BCRP2, HIC2, UBE2L3, YDJC, CCDC116, SDF2L1, LOC107985532, MIR301B, MIR130B, ENSG00000284630, YPEL1, RNA5SP493, MAPK1, PPM1F, ENSG00000224086, TOP3B, IGLVI-70,
ENSG00000253794, PRAMENP, ENSG00000253242, ENSG00000253823, ENSG00000263366, ENSG00000236118, IGLV6-57, IGLV11-55, ENSG00000286129, IGLV1-51, IGLV9-49, IGLV1-47, IGLV1-44, IGLV1-40, IGLV1-36, ENSG00000230821, ZNF280B, ZNF280A, PRAME, PRAME-AS, ENSG00000253120, ENSG00000253338, AC244250.1, IGLV2-23, ENSG00000254240,
IGLV2-11, IGLV2-8, MIR650, ENSG00000253234, ENSG00000211682, GNAZ, RSPH14, RAB36, BCR, BCRP8, FBXW4P1, RN7SL263P, ENSG00000215478, ZDHHC8BP, ENSG00000234928, ENSG00000227755, ENSG00000225413, ENSG00000224277, ENSG00000290958, ENSG00000291299, GUSBP11, ENSG00000290440, VPREB3, C22orf15, CHCHD10,
SMARCB1, DERL3, SLC2A11, AP000350.5, GSTT2B, AC253536.6, DDT, GSTT2, CABIN1, GGT5, SPECC1L, ENSG00000215464, SPECC1L-ADORA2A, ADORA2A, AP000355.1, SNRPD3, GUCD1, GGT1, LRRC75B, BCRP3, ENSG00000284233, AP000356.2, LOC124905092, ENSG00000237601, SGSM1,
LHFPL7, KIAA1671, AL022323.4, CRYBB3, LOC105372969, ENSG00000285690, IGLL3P, LRP5L, CRYBB2P1, AL008721.2, GRK3, GRK3-AS1, MYO18B, SEZ6L, LOC105372971, ASPHD2, HPS4, SRRD, TFIP11, TFIP11-DT, MIR548J, TPST2, MIAT, ENSG00000226912, ENSG00000278404,
Z99774.1, MIATNB, ENSG00000275942, ENSG00000276991, ENSG00000227838, PITPNB, TTC28-AS1, ENSG00000277460, TTC28, HSCB, CHEK2, XBP1, Z93930.2, ZNRF3, ZNRF3-AS1, C22orf31, KREMEN1, EMID1, AL031186.1, RHBDD3, EWSR1, GAS2L1, RASL10A, AP1B1, ENSG00000290778,
LOC102723305, NEFH, AC000035.1, THOC5, NIPSNAP1, NF2, CABP7, CABP7-DT, ZMAT5, UQCR10, AC004882.3, ASCC2, MTMR3, AC003681.1, LOC105372988, LIF-AS1, LIF, LIF-AS2, OSM, CASTOR1, TBC1D10A, SF3A1, CCDC157, RNF215, SEC14L2,
MTFP1, LOC105372990, LOC107985579, ENSG00000214161, SEC14L6, GAL3ST1, PES1, TCN2, SLC35E4, DUSP18, OSBP2, ENSG00000237977, MORC2, TUG1, SMTN, AC005005.3, SELENOM, PLA2G3, RNF185, MIR3928, LIMK2, RNU6-1128P, PATZ1, DRG1, EIF4ENIF1,
AL096701.4, SFI1, PISD, PRR14L, DEPDC5, ENSG00000285404, YWHAH-AS1, YWHAH, ENSG00000230866, AP1B1P2, RFPL2, SLC5A4-AS1, RFPL3, ENSG00000289873, AL021937.4, FBXO7, TIMP3, SYN3, Z82173.1, LARGE1, ISX, LINC01399, HMGXB4, TOM1, AL008635.1,
Z82244.1, HMOX1, MCM5, RASD2, ENSG00000288777, MB, RBFOX2, Z95114.4, APOL3, MTCO2P20, MTCO1P20, APOL4, APOL2, MIR6819, AL022313.2, TXN2, FOXRED2, EIF3D, LOC100500719, CACNG2, ENSG00000234688, IFT27, PVALB, Z82185.1, CSF2RB,
CSF2RBP1, MPST, TST, KCTD17, IL2RB, ENSG00000235237, C1QTNF6, SSTR3, RAC2, ELFN2, MFNG, CARD10, CDC42EP1, LGALS2, GGA1, SH3BP1, ENSG00000285304, PDXP, ENSG00000100101, NOL12, TRIOBP, H1-0, GCAT, GALR3, ANKRD54,
MIR658, EIF3L, MICALL1, POLR2F, C22orf23, MIR6820, SOX10, PICK1, AL031587.2, AL022322.1, PLA2G6, MAFF, TMEM184B, CSNK1E, TPTEP2-CSNK1E, ENSG00000291015, ENSG00000286144, KCNJ4, KDELR3, DDX17, DMC1, CBY1, FAM227A, AL021707.9, TOMM22,
ENSG00000228274, JOSD1, GTPBP1, AL021707.8, AL021707.1, SUN2, DNAL4, NPTXR, CBX6, APOBEC3B, APOBEC3B-AS1, APOBEC3C, ENSG00000284554, APOBEC3D, APOBEC3F, LOC107985563, LOC101927202, APOBEC3H, CBX7, AL031590.1, LOC124905119, RPL3, SNORD43, SYNGR1, TAB1,
MGAT3, MIEF1, ATF4, RPS19BP1, RN7SKP210, GRAP2, SACK1F, TNRC6B, ENSG00000261202, ADSL, ENSG00000284431, SGSM3, MRTFA, MCHR1, ENSG00000289292, SLC25A17, ST13, XPNPEP3, RBX1, ENSG00000213857, EP300, MIR1281, EP300-AS1, L3MBTL2, CHADL,
RANGAP1, ZC3H7B, TEF, ACO2, PHF5A, POLR3H, CSDC2, LOC105373044, PMM1, DESI1, XRCC6, SNU13, CCDC134, SREBF2, MIR33A, SHISA8, TNFRSF13C, CENPM, SMIM45, SEPTIN3, NAGA, Z99716.2, SMDT1, NDUFA6, NDUFA6-DT,
AL021878.2, TCF20, ENSG00000182057, LINC01315, LOC101927344, SERHL, RRP7A, SERHL2, RRP7BP, POLDIP3, Z93241.1, RNU12, CYB5R3, A4GALT, ARFGAP3, PACSIN2, TTLL1, BIK, MCAT, TSPO, TTLL12, SCUBE1-AS2, SCUBE1-AS1, SCUBE1, MPPED1,
EFCAB6, EFCAB6-DT, SULT4A1, PNPLA5, PNPLA3, SAMM50, PARVB, PARVG, ENSG00000279933, SHISAL1, LINC01656, RTL6, LINC00229, PRR5, PRR5-ARHGAP8, ARHGAP8, PHF21B, NUP50, NUP50-DT, KIAA0930, AL008718.2, SIRAL2, SMC1B, RIBC2, FBLN1,
ATXN10, LOC107985535, WNT7B, LOC124905134, ENSG00000182257, ENSG00000241990, ENSG00000197182, CDPF1, ENSG00000289858, TTC38, GTSE1, GTSE1-DT, TRMU, CELSR1, ENSG00000288754, GRAMD4, CERK, TBC1D22A, TRCR1, ENSG00000288540, Z72006.1, Z82249.1, TAFA5, NHIP, Z82202.2,
LOC124905143, ENSG00000288834, MIR3667HG, Z97192.4, BRD1, LOC105377205, ZBED4, ALG12, CRELD2, BX539320.1, MIR6821, IL17REL, TTLL8, MLC1, MOV10L1, PANX2, TRABD, SELENOO, TRABD-AS1, AL022328.1, ENSG00000273137, TUBGCP6, ENSG00000288871, HDAC10, MAPK12,
MAPK11, DENND6B, PPP6R2, ADM2, LMF2, SCO2, KLHDC7B, SYCE3, CPT1B, CHKB, CHKB-DT, MAPK8IP2, ARSA, ENSG00000289244, ENSG00000251322, AC002056.2, RPL23AP82, RABL2B, CHL1, ENSG00000224318, CNTN4, ENSG00000288831, TRNT1, LRRN1, SETMAR,
AC023483.1, ITPR1, ITPR1-DT, EGOT, ENSG00000275981, BHLHE40, BHLHE40-AS1, ARL8B, EDEM1, AC026202.3, GRM7, LMCD1, ENSG00000227110, RAD18, SRGAP3, SRGAP3-AS4, ENSG00000214041, THUMPD3, AC026191.1, THUMPD3-AS1, LHFPL4, MTMR14, AC022382.2, BRPF1, OGG1,
CAMK1, TADA3, ARPC4, ARPC4-TTLL3, TTLL3, RPUSD3, CIDEC, IL17RE, IL17RC, ENSG00000288550, CRELD1, PRRT3, AC022007.1, BRK1, VHL, IRAK2, TATDN2, ENSG00000272410, ENSG00000289763, GHRLOS, GHRL, ATP2B2, ATP2B2-IT1, SLC6A11, SLC6A1,
ENSG00000287964, HRH1, ATG7, CSTBP1, VGLL4, AC022001.2, AC022001.3, TAMM41, SYN2, TIMP4, PPARG, TSEN2, MKRN2, RAF1, ENSG00000290072, TMEM40, CAND2, RPL32, SNORA7A, IQSEC1, ENSG00000231362, NUP210, ENSG00000223398, ENSG00000238138, HDAC11,
HDAC11-AS1, CHCHD4, TMEM43, ENSG00000268279, ENSG00000228242, XPC, LSM3, LINC01267, GRIP2, CCDC174, AC090957.1, LINC02011, NR2C2, FGD5-AS1, MRPS25, RBSN, ENSG00000289750, ENSG00000290932, CAPN7, COL6A4P1, SH3BP5, EAF1, METTL6, COLQ, HACL1,
BTD, ANKRD28, AC090945.1, DPH3, OXNAD1, RFTN1, PLCL2, TBC1D5, LOC105376975, SATB1, ENSG00000228956, KCNH8, RAB5A, EFHB, KAT2B, UBE2E2, UBE2E2-DT, UBE2E1, RPL15, NKIRAS1, NR1D2, THRB, ENSG00000228791, ENSG00000265028, ENSG00000272554,
RARB, TOP2B, MIR4442, NGLY1, OXSM, LRRC3B, ENSG00000225386, NEK10, AC099535.2, SLC4A7, ENSG00000271943, ENSG00000272282, EOMES, CMC1, AZI2, ZCWPW2, ENSG00000283563, RBMS3, RBMS3-AS3, TGFBR2, STT3B, ENSG00000288926, OSBPL10-AS1, OSBPL10, ZNF860,
LOC124900559, GPD1L, CMTM8, AC097639.1, CMTM7, DYNC1LI1, CNOT10, ENSG00000235424, GLB1, TMPPE, CRTAP, SUSD5, FBXL2, LOC124909362, UBP1, CLASP2, PDCD6IP, PDCD6IP-DT, ARPP21, STAC, DCLK3, MLH1, EPM2AIP1, LRRFIP2, ENSG00000290046,
AC126118.1, GOLGA4, GOLGA4-AS1, ITGA9, CTDSPL, ITGA9-AS1, ENSG00000290076, VILL, PLCD1, ENSG00000231668, ACAA1, MYD88, OXSR1, XYLB, ACVR2B, EXOG, SCN5A, WDR48, SCN11A, GORASP1, TTC21A, MIR6822, CSRNP1, AC092053.2, LOC105377035,
XIRP1, CCR8, SLC25A38, AC104850.2, RPSA, AC092058.1, MYRIP, EIF1B, ENTPD3-AS1, RPL14, ZNF620, ZNF621, MRPS31P1, CTNNB1, TRAK1, CCK, AC018358.1, LYZL4, ENSG00000232354, SS18L2, SEC22C, ENSG00000289558, NKTR, ZBTB47, ENSG00000230084,
LOC124906232, KLHL40, HHATL, HHATL-AS1, HIGD1A, ENSG00000280571, GASK1A, POMGNT2, SNRK, ANO10, ABHD5, AC006058.3, TCAIM, AC104187.1, LINC01988, ZNF445, ZNF852, ENSG00000186448, ENSG00000233509, ENSG00000236869, KIAA1143, KIF15, TMEM42, MIR564, EXOSC7,
ZDHHC3, CLEC3B, ENSG00000252410, CDCP1, TMEM158, LARS2, LIMD1, SACM1L, ENSG00000230530, LZTFL1, CXCR6, FYCO1, ENSG00000288717, ENSG00000288703, XCR1, CCR1, LINC02009, RTP3, LRRC2, CRIPTO, AC104304.3, ALS2CL, TMIE, ENSG00000188086, MYL3,
PTH1R, CCDC12, NBEAL2, ENSG00000236409, SETD2, ENSG00000227398, KIF9, KLHL18, PTPN23, PTPN23-DT, SCAP, ELP6, CSPG5, SMARCC1, DHX30, MAP4, CDC25A, CAMP, ZNF589, NME6, ENSG00000289043, PLXNB1, CCDC51, TMA7, ENSG00000164053,
AC134772.1, TREX1, SHISA5, PFKFB4, UCN2, COL7A1, UQCRC1, TMEM89, SLC26A6, CELSR3, ENSG00000228350, NCKIPSD, IP6K2, PRKAR2A, PRKAR2A-AS1, SLC25A20, ARIH2, ARIH2OS, P4HTM, LOC124909376, ENSG00000285416, WDR6, NDUFAF3, DALRD3, IMPDH2,
AC137630.3, QRICH1, ENSG00000290315, QARS1, USP19, LAMB2, CCDC71, KLHDC8B, USP4, GPX1, RHOA, TCTA, ENSG00000290318, NICN1, ENSG00000283189, DAG1, BSN, BSN-DT, APEH, RNF123, MST1, GMPPB, IP6K1, CDHR4, INKA1,
MIR5193, TRAIP, CAMKV, MST1R, AC105935.1, MON1A, RBM6, RBM5, SEMA3F, ENSG00000207922, SLC38A3, MIR5787, GNAI2, U73169.1, LINC03143, SEMA3B, ENSG00000232352, MIR6872, LSMEM2, IFRD2, HYAL3, NAA80, HYAL1, HYAL2, TUSC2,
RASSF1, RASSF1-AS1, ZMYND10, NPRL2, CYB561D2, ENSG00000272104, TMEM115, LOC101928965, RNA5SP131, CACNA2D2, HEMK1, AC096920.1, CISH, MAPKAPK3, DOCK3, MIR4787, ENSG00000235278, MANF, ENSG00000288988, RBM15B, DCAF1, RAD54L2, TEX264, LOC124906237, GRM2,
IQCF3, IQCF5, PARP3, RRP9, PCBP4, ABHD14B, ABHD14A-ACY1, ABHD14A, ENSG00000272762, ACY1, RPL29, ENSG00000285685, DUSP7, POC1A, ALAS1, ENSG00000280003, TWF2-DT, TWF2, PPM1M, WDR82, GLYCTK, ENSG00000242797, PHF7, BAP1, SEMA3G,
NISCH, STAB1, NT5DC2, UQCC5, GNL3, PBRM1, GLT8D1, SPCS1, NEK4, ITIH3, STIMATE, STIMATE-MUSTN1, SFMBT1, ENSG00000280417, RFT1, PRKCD, AC097015.1, TKT, DCP1A, CACNA1D, CHDH, IL17RB, ACTR8, SELENOK, ENSG00000289063,
CACNA2D3, WNT5A, WNT5A-AS1, ERC2, CCDC66, TASOR, ARHGEF3, SPATA12, AC097358.2, IL17RD, APPL1, HESX1, ENSG00000174840, AC092418.2, ARF4, ENSG00000272146, DENND6A, DENND6A-DT, SLMAP, ENSG00000213509, FLNB, AC137936.1, ABHD6, PXK, PDHB,
KCTD6, AC116036.2, CFAP20DC, ENSG00000243295, FHIT, CEP15, PTPRG-AS1, FEZF2, CADPS, LINC00698, SYNPR, THOC7, ATXN7, SCAANT1, PSMD6, PRICKLE2, PRICKLE2-DT, MAGI1, LRIG1, KBTBD8, AC020655.1, SUCLG2, SUCLG2-DT, TAFA4, EOGT,
ENSG00000244513, TMF1, UBA3, FRMD4B, AC099328.2, MITF, FOXP1, EIF4E3, GPR27, ENSG00000285708, PROK2, LOC105377156, LINC00877, AC105265.3, CCDC137P1, LINC00870, AC112219.2, AC134508.1, ENSG00000163602, RNU1-62P, LOC124909396, SHQ1, GXYLT2, PPP4R2, PDZRN3,
ENSG00000278934, LSP1P2, ENSG00000242953, FAM86DP, LINC02018, ENSG00000241622, LINC00960, ZNF717, ROBO2, ROBO1, GBE1, CADM2, VGLL3, CHMP2B, MIR4795, HTR1F, LOC105377198, CGGBP1, ZNF654, LOC128031834, C3orf38, EPHA3, PROS1, ARL13B, NSUN3,
DHFR2, EPHA6, LOC124909397, CRYBG3, ENSG00000282527, RIOX2, AC026100.1, CLDND1, CLDND1-AS1, CPOX, ENSG00000244153, ST3GAL6, ENSG00000239445, DCBLD2, AC091212.1, ARHGEF28P1, COL8A1, ENSG00000184220, FILIP1L, TBC1D23, NIT2, TOMM70, LNP1, TMEM45A, ADGRG7,
TFG, ABI3BP, SENP7, PCNP, ZBTB11, ZBTB11-AS1, RPL24, ENSG00000244119, CEP97, NXPE3, NFKBIZ, ENSG00000241754, ALCAM, CBLB, ENSG00000288848, ENSG00000242759, DUBR, LINC01990, BBX, CD47, IFT57, CIP2A, DZIP3, NECTIN3, ENSG00000242242,
ZBED2, PLCXD2, PHLDB2, C3orf52, CD200, SLC35A5, ATG3, GTPBP8, AC074044.1, RMP64, NEPRO-AS1, BOC, SPICE1, ENSG00000285943, SIDT1, USF3, ATP6V1A, NAA50, AC108693.2, GRAMD1C, ZDHHC23, AC128687.2, QTRT2, CCDC191, ZBTB20-AS4,
ZBTB20, AC026341.1, ENSG00000288896, GAP43, AC092468.1, ENSG00000243276, IGSF11, UPK1B, B4GALT4, ARHGAP31, ARHGAP31-AS1, POGLUT1, TIMMDC1, ENSG00000272662, ADPRH, ENSG00000272967, PLA1A, PARLP1, GSK3B, GSK3B-DT, LRRC58, BTNL12P, FSTL1, NDUFB4, RABL3,
GTF2E1, STXBP5L, AC072026.2, GOLGB1, ENSG00000288868, IQCB1, EAF2, ILDR1, HNRNPA1P23, FAM162A, WDR5B, ENSG00000242531, WDR5B-DT, KPNA1, LOC107984000, PARP9, DTX3L, PARP14, SLC49A4, SEMA5B, PDIA5, SEC22A, ADCY5, HACD2, ENSG00000239523,
MYLK, ENSG00000288806, CCDC14, ROPN1, KALRN, MIR6083, 7SK, ITGB5, HEG1, ZNF148, ENSG00000289324, SNX4, OSBPL11, LOC105374312, ENSG00000284660, FAM86JP, LINC02614, AC092903.2, ALG1L1P, SLC41A3, SLC41A3-AS1, ALDH1L1, ALDH1L1-AS2, LOC124909426, LOC105374088,
KLF15, LOC124906280, ZXDC, CHST13, TXNRD3, CHCHD6, ENSG00000280053, PLXNA1, AC112482.2, ENSG00000243016, ENSG00000289641, ENSG00000290035, LINC02016, ENSG00000288769, LINC01471, MIR6825, TPRA1, MCM2, PODXL2, ENSG00000285600, ABTB1, MGLL, SEC61A1, RNU2-37P, RUVBL1-AS1,
RUVBL1, EEFSEC, AL449214.1, DNAJB8-AS1, GATA2, ENSG00000244300, RPN1, RAB7A, ACAD9, ACAD9-DT, CFAP92, EFCC1, RAB43, ISY1, ISY1-RAB43, ENSG00000288996, CNBP, LOC105374101, COPG1, HMCES, AC137695.3, ENSG00000248916, MARK2P19, EFCAB12, MBD4,
IFT122, PLXND1, TMCC1, TMCC1-DT, LINC02014, FAM86HP, COL6A5, COL6A6, ATP2C1, ASTE1, NEK11, NUDT16, NUDT16-DT, MRPL3, LOC105374114, CPNE4, DNAJC13, UBA5, ACAD11, NPHP3, NPHP3-AS1, NPHP3-ACAD11, ENSG00000249820, CDV3, TOPBP1,
ENSG00000291042, SRPRB, AC080128.2, RAB6B, SLCO2A1, ENSG00000243832, RYK, ENSG00000214289, AMOTL2, ANAPC13, CEP63, ENSG00000288700, KY, EPHB1, PPP2R3A, MSL2, PCCB, STAG1, STAG1-DT, SLC35G2, NCK1, NCK1-DT, ENSG00000249407, LINC01210, KRT8P36,
DZIP1L, ENSG00000286396, DBR1, ARMC8, NME9, MRAS, CEP70, FAIM, PIK3CB, RBP1, NMNAT3, CLSTN2, SLC25A36, SPSB4, PXYLP1, AC117383.1, ZBTB38, RASA2, LRRC78P, RNF7, ENSG00000285558, ATP1B3, TFDP2, GK5, XRN1,
PLS1, TRPC1, PCOLCE2, PAQR9, PAQR9-AS1, U2SURP, U2SURP-AS1, CHST2, DIPK2A, PLOD2, PLSCR4, PLSCR1, AGTR1, GYG1, HLTF, HLTF-AS1, HPS3, WWTR1, WWTR1-AS1, COMMD2, RNF13, PFN2, LINC01998, AC117386.2, ENSG00000244541,
ENSG00000289086, TSC22D2, SERP1, EIF2A, SELENOT, ERICH6, ERICH6-AS1, ENSG00000244265, SIAH2, ENSG00000289005, MED12L, AC078816.1, IGSF10, MBNL1, MBNL1-AS1, P2RY1, RAP2B, AC117394.2, ENSG00000289885, ARHGEF26, ARHGEF26-AS1, DHX36, MME, PLCH1, MISO1,
SLC33A1, ENSG00000284952, LOC105374174, GMPS, KCNAB1, SSR3, TIPARP, LINC00886, ENSG00000240875, LEKR1, LINC00881, ENSG00000289409, CCNL1, RNA5SP146, AC092944.1, PTX3, VEPH1, SHOX2, RSRC1, MLF1, MLF1-DT, GFM1, LXN, LOC100287290, MFSD1,
AC080013.5, IQCJ-SCHIP1, IL12A, IL12A-AS1, C3orf80, IFT80, SMC4, TRIM59, TRIM59-IFT80, KPNA4, KRT8P12, PPM1L, ENSG00000260572, B3GALNT1, NMD3, SPTSSB, SLITRK3, ZBBX, PDCD10, SERPINI1, GOLIM4, ENSG00000206120, MECOM, AC007849.1, TERC,
Telomerase-vert, ACTRT3, AC078802.1, MYNN, LRRC34, LRRIQ4, SEC62, FHL1P1, GPR160, PHC3, PRKCI, SKIL, AC073288.2, SLC7A14, AC026316.2, RPL22L1, EIF5A2, AC061708.1, TNIK, ENSG00000279673, PLD1, FNDC3B, NCEH1, AC108667.2, ECT2,
NLGN1, TBL1XR1, ZMAT3, PIK3CA, PIK3CA-DT, ENSG00000240429, ZNF639, MFN1, GNB4, RPL29P34, ACTL6A, NDUFB5, MRPL47, ENSG00000288698, USP13, PEX5L, TTC14, TTC14-DT, CCDC39-AS1, CCDC39, FXR1, DNAJC19, SOX2-OT, AC125613.1, ENSG00000289435,
SOX2, AC084211.1, RPL7L1P8, ATP11B, ENSG00000240063, DCUN1D1, MCCC1, LAMP3, B3GNT5, MCF2L2, SNHG33, KLHL24, YEATS2, MAP6D1, PARL, RPSAP31, ENSG00000283765, ABCC5, EIF2B5, ENSG00000272721, AC131235.3, AP2M1, ABCF3, VWA5B2, MIR1224,
ALG3, EEF1AKMT4, EEF1AKMT4-ECE2, CAMK2N2, PSMD2, EIF4G1, FAM131A, CLCN2, POLR2H, THPO, CHRD, LINC02054, ENSG00000283625, MAGEF1, LOC107986163, AC107294.1, VPS8, EHHADH, MIR5588, MAP3K13, TMEM41A, TMEM41A-DT, SENP2, IGF2BP2, TRA2B,
NMRAL2P, ETV5-AS1, ETV5, DGKG, LINC02052, ENSG00000226859, DNAJB11, TBCCD1, ENSG00000197099, RNU6-1105P, GPS2P2, EIF4A2, AC112907.3, SNORD2, LINC02043, MCF2L2P1, ENSG00000289971, ST6GAL1, RPL39L, BCL6, AC092941.1, AC092941.2, LPP, LPP-AS2, TPRG1,
ENSG00000234076, P3H2, P3H2-AS1, IL1RAP, ENAHP1, GMNC, CCDC50, FGF12-AS1, FGF12, FGF12-AS2, MB21D2, PLAAT1, OPA1, EEF1A1P23, LINC02026, LOC102724877, ENSG00000232874, ENSG00000289385, LINC02048, ENSG00000214145, CPN2, LRRC15, ATP13A3, ENSG00000233058, ENSG00000232873,
ENSG00000231770, TMEM44, ENSG00000229334, LSG1, AC106706.1, XXYLT1-AS1, LOC124909475, XXYLT1, ACAP2, PPP1R2, AC069213.1, APOD, ENSG00000289929, SDHAP2, AC233280.1, SMBD1P, TNK2, ENSG00000289747, ENSG00000224614, ENSG00000290762, SDHAP1, ARL8BP1, TFRC, LINC00885, ENSG00000289219,
PCYT1A, DYNLT2B, TM4SF19-AS1, ENSG00000272741, UBXN7, UBXN7-AS1, RNF168, FBXO45, WDR53, ENSG00000232065, NRROS, ENSG00000288990, PIGX, CEP19, PAK2, SENP5, ENSG00000289446, NCBP2, NCBP2AS2, PIGZ, MELTF-AS1, MELTF, DLG1, DLG1-AS1, AC128709.1,
BDH1, SDHAP4, AC024560.1, RUBCN, FYTTD1, LRCH3, DRC9, RPL35A, LMLN, ENSG00000226435, ENSG00000291192, ENSG00000236246, ZNF718, ZNF721, ABCA11P, PIGG, TMEM271, NEUID, PDE6B, ENSG00000242686, ATP5ME, MYL5, SLC49A3, PCGF3, AC139887.1,
PCGF3-AS1, CPLX1, AC139887.5, TMEM175, GAK, DGKQ, IDUA, FGFRL1, ENSG00000215367, ENSG00000273179, CTBP1-AS, CTBP1, MAEA, UVSSA, AC147067.1, FAM53A, SLBP, TACC3, FGFR3, NSD2, MIR943, NELFA, NICOL1, ASPNAT, POLN,
HAUS3, ENSG00000290263, MXD4, ZFYVE28, CFAP99, RNF4, ENSG00000290180, FAM193A, TNIP2, SH3BP2, ADD1, AL121750.1, SLC75A1, ENSG00000249673, NOP14, GRK4, HTT, HTT-AS, RGS12, DOK7, LRPAP1, ENSG00000270090, ENSG00000216560, LINC02171, ENSG00000250986,
ADRA2C, FAM86EP, ENSG00000253917, TMEM128, ENSG00000289032, LYAR, ZBTB49, AC105415.1, NSG1, STX18, STX18-AS1, ENSG00000280310, LINC01396, RN7SKP113, CYTL1, STK32B, EVC, CRMP1, MIR378D1, ENSG00000287786, JAKMIP1, C4orf50, JAKMIP1-DT, WFS1, ENSG00000286176,
PPP2R2C, MAN2B2, MRFAP1, MRFAP1L2, LINC02482, LINC02481, S100P, BLOC1S4, KIAA0232, TBC1D14, AC097382.3, TADA2B, CFAP184, GRPEL1, ENSG00000245468, PSAPL1, MIR4274, LOC389199, AC097381.3, ABLIM2, ENSG00000290015, SH3TC1, HTRA3, AC104825.1, ACOX3,
TRMT44, GPR78, CPZ, ENSG00000258507, HMX1, FAM86KP, ENSG00000284648, FAM86MP, AC105916.1, WDR1, RNA5SP155, ENSG00000289865, ENSG00000250613, ZNF518B, ENSG00000287154, HS3ST1, ENSG00000287778, RAB28, NKX3-2, ENSG00000246095, BOD1L1, MIR5091, ENSG00000250634, CPEB2, CC2D2A,
FBXL5, ZBED11, ENSG00000288606, PROM1, TAPT1, TAPT1-AS1, QDPR, LAP3, MED28, MED28-DT, FAM184B, NCAPG, DCAF16, LCORL, SLIT2, PACRGL, KCNIP4, ENSG00000250039, ADGRA3, LOC105374524, ENSG00000289201, DHX15, ATP5MGP3, SOD3, CCDC149,
LGI2, PI4K2B, SEPSECS, ENSG00000281501, ZCCHC4, ANAPC4, ENSG00000242640, SEL1L3, SMIM20, RBPJ, STIM2, STIM2-AS1, AC024132.1, LINC02261, ENSG00000288940, ENSG00000286596, LINC02506, ARAP2, ARAP2-AS1, NWD2, PGCKA1, RELL1, PGM2, TBC1D1, PSME2P4,
ENSG00000249649, AC098680.2, KLF3, ENSG00000231160, TLR6, FAM114A1, MIR574, KLHL5, WDR19, ENSG00000249207, RFC1, LIAS, RPL9, UGDH, UGDH-AS1, SMIM14, SMIM14-DT, UBE2K, PDS5A, N4BP2, ENSG00000205794, CHRNA9, RBM47, APBB2, UCHL1,
UCHL1-DT, LIMCH1, AC108050.1, LINC00682, TMEM33, ENSG00000249771, SLC30A9, ENSG00000285454, SHISA3, ATP8A1, ENSG00000260519, KCTD8, GUF1, GNPDA2, GABRA2, ENSG00000249330, GABRA4, GABRB1, COMMD8, LOC107986277, ATP10D, ENSG00000286294, CORIN, NFXL1, NIPAL1,
CNGA1, TEC, SLAIN2, SLC10A4, FRYL, OCIAD1, OCIAD2, DCUN1D4, SGCB, SPATA18, RNU6-1252P, USP46, USP46-DT, AC104066.4, RASL11B, SCFD2, FIP1L1, ENSG00000282278, LNX1-AS1, LNX1, LNX1-AS2, ENSG00000229585, CHIC2, ENSG00000287534, PDGFRA,
KIT, KDR, SRD5A3, ENSG00000288695, SRD5A3-AS1, TMEM165, CLOCK, ENSG00000272969, NMU, EXOC1, CEP135, PAICS, PPAT, SRP72, ENSG00000289393, HOPX, SPINK2, REST, POLR2B, NOA1, IGFBP7, IGFBP7-AS1, AC111197.1, ADGRL3, EPHA5,
EPHA5-AS1, CENPC, UBA6, UBA6-DT, YTHDC1, AMBN, UTP3, RUFY3, GRSF1, MOB1B, MOB1B-AS1, DCK, SLC4A4, ADAMTS3, COX18, ENSG00000248641, ANKRD17, CXCL6, PF4V1, CXCL1, ENSG00000250339, PF4, CXCL3, CXCL2, ENSG00000289241,
MTHFD2L, AC093677.2, AREG, BTC, PARM1, RCHY1, THAP6, CDKL2, G3BP2, USO1, NAAA, NUP54, ENSG00000286074, SCARB2, FAM47E, FAM47E-STBD1, STBD1, ENSG00000289515, SHROOM3, SOWAHB, SEPTIN11, ENSG00000289586, CCNI, ENSG00000289496, CCNG2,
CNOT6L, MRPL1, ENSG00000248640, FRAS1, ANXA3, BMP2K, BMP2K-DT, PAQR3, ENSG00000249307, ANTXR2, PRDM8, PRDM8-AS1, FGF5, CFAP299, BMP3, PRKG2, RASGEF1B, ENSG00000284516, AC124016.2, HNRNPD, ENSG00000272677, HNRNPDL, TMEM150C, SCD5, SEC31A,
THAP9, THAP9-AS1, LIN54, COPS4, PLAC8, COQ2, HPSE, HELQ, MRPS18C, ABRAXAS1, GPAT3, ENSG00000250546, NKX6-1, CDS1, WDFY3, WDFY3-AS2, ARHGAP24, MAPK10, PTPN13, C4orf36, AFF1, KLHL8, HSD17B11, ENSG00000249262, NUDT9,
SPP1, PKD2, AC131944.1, ENSG00000289034, ABCG2, PPM1K, PPM1K-DT, HERC6, HERC5, PYURF, PIGY, PIGY-DT, HERC3, NAP1L5, ENSG00000248019, FAM13A, TIGD2, GPRIN3, SNCA, SNCA-AS1, AC105445.1, CCSER1, ATOH1, SMARCAD1, SMARCAD1-DT,
PDLIM5, BMPR1B, ENSG00000249599, UNC5C, ENSG00000271474, STPG2, RAP1GDS1, ENSG00000289532, ENSG00000214559, TSPAN5, ENSG00000260641, EIF4E, AC019131.1, METAP1, MTTP, TRMT10A, LAMTOR3, DNAJB14, H2AZ1, ENSG00000245322, DDIT4L, DDIT4L-AS1, PPP3CA, PPP3CA-DT, SLC39A8,
NFKB1, AF213884.3, LRRC37A15P, KRT8P46, MANBA, UBE2D3, ENSG00000246560, CISD2, SLC9B1, SLC9B2, CENPE, TACR3, CXXC4-AS1, CXXC4, TET2, PPA2, GSTCD, INTS12, NPNT, TBCK, AIMP1, DKK2, PAPSS1, SGMS2, CYP2U1,
CYP2U1-AS1, HADH, LEF1, LEF1-AS1, ENSG00000278589, RPL34, RPL34-DT, OSTC, ETNPPL, COL25A1, COL25A1-DT, SEC24B, SEC24B-AS1, MCUB, CASP6, PLA2G12A, GAR1, GAR1-DT, ENPEP, PITX2, FAM241A, AP1AR, ENSG00000260526, TIFA, ALPK1,
NEUROG2, ZGRF1, LARP7, MIR302C, MIR302D, MIR367, MIR302A, MIR302CHG, MIR302B, AC106864.1, RPL32P13, ANK2, ENSG00000228814, LOC102723896, CAMK2D, ARSJ, UGT8, TRAM1L1, NDST3, SNHG8, SNORA24, PRSS12, ENSG00000291201, METTL14, METTL14-DT,
SEC24D, SYNPO2, USP53, ENSG00000178636, ARLN, GTF2IP12, ENSG00000291203, PDE5A, MAD2L1, ENSG00000250938, PRDM5, ENSG00000250344, NDNF, ENSG00000271302, QRFPR, ANXA5, SMIM43, PP12613, EXOSC9, CCNA2, BBS7, BBS7-DT, TRPC3-AS1, BLTP1, AC053545.1,
BBS12, ENSG00000224786, FGF2, AFG2A, NUDT6, SPRY1, ENSG00000251526, ANKRD50, FAT4, AC097462.3, INTU, HSPA4L, AC093591.2, PLK4, MFSD8, ABHD18, LARP1B, PGRMC2, LOC101927259, AC078850.2, JADE1, SCLT1, C4orf33, AC093916.1, PCDH10,
PCDH10-DT, PABPC4L, PCDH18, SLC7A11, NOCT, ELF2, ENSG00000288785, MGARP, NDUFC1, NAA15, RAB33B, RAB33B-AS1, ENSG00000145391, MGST2, MAML3, SCOC, ENSG00000196951, CLGN, ELMOD2, TBC1D9, ENSG00000273472, RNF150, NOAZFP, IL15, INPP4B,
USP38, USP38-DT, GAB1, SMARCA5, ENSG00000245112, HHIP, HHIP-AS1, ANAPC10, ABCE1, ENSG00000285713, OTUD4, SMAD1, ENSG00000151611, C4orf51, LSM6, SLC10A7, ENSG00000288998, POU4F2, TTC29, EDNRA, TMEM184C, ENSG00000251298, ARHGAP10, RNA5SP165, MIR4799,
RN7SL254P, NR3C2, ENSG00000287292, DCLK2, LRBA-AS1, LRBA, RPS3A, SH3D19, FHIP1A, FHIP1A-DT, GATB, LINC02273, FBXW7, MIR4453HG, MIR4453, TMEM154, ARFIP1, TIGD4, ENSG00000287642, TRIM2, ENSG00000288637, MND1, TMEM131L, TLR2P1, DCHS2,
PLRG1, LRAT, MAP9, GUCY1A1, GUCY1B1, CTSO, PDGFC, ENSG00000250622, GLRB, GRIA2, AC093817.2, TMEM144, ENSG00000249901, ETFDH, C4orf46, PPID, FNIP2, RAPGEF2, FSTL5, NAF1, NPY5R, TMA16, MARCHF1, AC106872.9, TRIM75,
TMEM192, KLHL2, MSMO1, CPE, TLL1, SPOCK3, DDX60, DDX60L, PALLD, CBR4, ENSG00000251445, ENSG00000251171, SH3RF1, NEK1, CLCN3, HPF1, ENSG00000229204, AC079768.2, ENSG00000289508, ENSG00000198948, AADAT, LOC124900869, GALNTL6, GALNT7, GALNT7-DT,
HMGB2, ENSG00000288728, SAP30, SAP30-DT, HAND2, HAND2-AS1, LINC02268, HPGD, ENSG00000251584, GLRA3, GPM6A, WDR17, SPATA4, SPCS3, SPCS3-AS1, ENSG00000289149, VEGFC, NEIL3, AGA, AC108169.1, ENSG00000177822, AC108142.1, DCTD, WWC2, WWC2-AS2,
FBLP1, CDKN2AIP, ING2, ING2-DT, TRAPPC11, RWDD4, STOX2, AC107222.2, RPL6P16, AC099343.2, IRF2, IRF2-DT, ENSG00000271538, CASP3, PRIMPOL, CENPU, ACSL1, ENSG00000286256, HELT, AC093824.2, SLC25A4, SNX25, CFAP97, LRP2BP, ANKRD37,
UFSP2, CFAP96, CCDC110, ENSG00000249679, PDLIM3, TLR3, FAM149A, CYP4V2, FLJ38576, MTNR1A, ENSG00000272297, FRG1, FRG1-DT, ENSG00000224807, PLEKHG4B, SDHA, CCDC127, ENSG00000286001, ENSG00000248925, PDCD6, PDCD6-AHRR, AHRR, LOC100310782, EXOC3, ENSG00000221990,
SLC9A3-OT1, ENSG00000250385, CEP72, ENSG00000249650, TPPP, ENSG00000289088, ZDHHC11B, LOC124906471, ZDHHC11, BRD9, TRIP13, AC122719.2, AC116351.2, NKD2, MIR4635, SLC12A7, SLC6A19, TERT, CLPTM1L, ENSG00000286388, LINC01511, LPCAT1, ENSG00000271119, ENSG00000291055, ENSG00000188002,
SDHAP3, ENSG00000288549, AC112176.1, MRPL36, IRX4, ENSG00000249116, LOC124901165, LSINCT5, LOC107986400, LOC105374629, ENSG00000250529, RN7SKP73, ADAMTS16, ADAMTS16-DT, ICE1, ICE1-DT, ENSG00000278913, MED10, ENSG00000287031, NSUN2, SRD5A1, TENT4A, ADCY2, CFAP90, MTRR,
FASTKD3, LINC02226, MIR4458HG, AC091965.1, ENSG00000279011, CCT5, ATPSCKMT, ENSG00000271980, CMBL, MARCHF6, MARCHF6-DT, ROPN1L, ENSG00000250600, LINC01513, LINC02212, ENSG00000279450, ANKRD33B, ENSG00000250106, ENSG00000251548, DAP, DAP-DT, CTNND2, DNAH5-AS1, DNAH5, ENSG00000287581
